Organism: Gallus gallus
Source: Gene Ontology annotations
Aspect: biological process
Evidence codes: IEA electronic annotation

Genes annotated directly: involved in, IEA (8):
CCDC160, HDAC1, INPP5K, JUN, REST, TARDBP, TFAP4, ZNF639

GO term: host-mediated suppression of viral transcription
A process in which a host organism interferes with, inhibits or disrupts viral transcription.
Identifier: GO:0043922
Synonyms: negative regulation by host of viral transcription; negative regulation of viral transcription by host
Parent terms: is a host-mediated perturbation of viral transcription; is a host-mediated suppression of viral proces
